GO term: positive regulation of stem cell population maintenance
Species: Rattus norvegicus
Database: Gene Ontology annotations
Description: Any process that activates or increases the frequency, rate or extent of stem cell population maintenance.
Identifier: GO:1902459
Synonyms: up regulation of stem cell maintenance; up-regulation of stem cell maintenance; upregulation of stem cell maintenance
Parent terms: is a positive regulation of developmental process; is a positive regulation of multicellular organismal process; is a regulation of stem cell population maintenance
Regulates: positively regulates stem cell population maintenance
Child terms with annotated genes: positive regulation of somatic stem cell population maintenance (2)
Aspect: biological process
Evidence codes: IEA electronic annotation; ISO sequence orthology; ISS sequence or structural similarity

Genes annotated directly (9):
- Esrrb (estrogen-related receptor beta): involved in, ISS; ISO
- Kdm2b (lysine demethylase 2B): acts upstream of or within, ISO
- Ncoa3 (nuclear receptor coactivator 3): involved in, ISS; ISO
- Prdm14 (PR/SET domain 14): involved in, IEA; ISO
- Rest (RE1-silencing transcription factor): involved in, ISS; ISO
- Tead1 (TEA domain transcription factor 1): acts upstream of or within, ISO | involved in, IEA
- Tead3 (TEA domain transcription factor 3): acts upstream of or within, ISO | involved in, IEA
- Tead4 (TEA domain transcription factor 4): acts upstream of or within, ISO | involved in, IEA
- Yap1 (Yes1 associated transcriptional regulator): acts upstream of or within, ISO

Genes annotated directly: involved in, ISO (4):
Sirt6, Bclaf3, Zfp322a, Dsg2

Further genes annotated to more specific terms (2):
- Lbh (LBH regulator of WNT signaling pathway)
- Tp63 (tumor protein p63)
